Organism: Homo sapiens
Source: ChEA3 tissue library, muscle
Content: genes co-expressed with the factor in samples of this tissue

Co-expressed genes (300):
KIR3DX1, HYKK, C2orf81, RP11-307A17.2, HELB, NPFFR1, ZBTB8B, SLFN12L, CCDC30, LINC02898, SSTR2, FAM221A, CYB5R5, UGT1A1, SCART1, SPATA6L, MCF2L2, GLB1L3, SLC35E3, OLA1P3, C4BPB, NOPCHAP1, CA5A, PDE12, SFXN2,
GSTO2, SLC14A2, PPP5D1P, SLC27A5, HTRA4, C12orf76, RPAP2, HINFP, GALR1, CCDC125, CLN5, LRRC57, ZNF506, ERVW-1, LRRC74B, LCLAT1, ZNF493, ZNF26, NIBAN3, ATP9B, KIF6, NWD1, TPH2, RP11-124L9.2, PLEKHD1,
ZNF670-ZNF695, RASEF, ADGRF1, TSPAN10, PDE6A, FAM227A, MTO1, AC008072.1, RP11-111M22.2, ZNF793, KLRD1, CRYBB2P1, ITK, ZNF200, RP11-10O17.1, RDH16, RP11-455G16.1, RP5-1000K24.2, CYP3A5, FRK, CEP43, ZNF519, RP11-169L17.3, WHAMMP3, RILPL2,
OR7D2, TMEM192, SHC4, EFCAB3, RP11-47I22.4, FAM228B, CFAP221, ZNF713, ZNF445, POU5F2, TMEM236, ZNF471, RP11-74M13.4, KYNU, MTRFR, ZKSCAN3, ZNF562, TEX9, AL023806.1, IKZF3, ZNF429, TCAF2, SPN, ACBD7, RPS6KA5,
DISP2, KIAA1328, XRCC2, INTU, SACK1F, HCAR1, TSLIG3C, ZNF347, CDKL5, ATXN3, PLPP2, FAM241A, CATSPER2, INO80C, ANKLE1, KIAA2012, EYS, LY9, EPPIN, RAD51D, HSD17B2, FSIP2, ZSCAN30, CYB5R4, NANOG,
STK33, CHST12, WDPCP, HLA-DQA1, CFAP69, CTD-2554C21.2, FAM47E, CA5B, UNC80, KCTD19, AKR1B15, ZNF891, RP11-386I23.1, ZNF101, ADH4, SLC6A20, RP11-536C10.3, RP1-76C18.1, PCDHA4, MMS22L, SFT2D2, C12orf60, ZDHHC15, KPNA5, CCDC122,
ACSM2A, FRRS1L, ZNF382, CYP4F8, GYG2P1, PATE4, FBXO15, SHPRH, ADAM32, IYD, B4GALNT2, TOGARAM2, TCF23, SIGLEC8, ZC3H11D, ORC4, SLC22A25, DPY19L2P2, IGFL4, TMEM212, PARP15, SULT1B1, PEX26, FOXL2NB, ADAMTSL3,
ARHGAP15, WHAMMP2, ZNF37BP, AC073065.3, PGBD2, SPP2, ASB3, ODF2L, MRPS17P1, SULT1C5P, SLC37A2, CAPS, SZT2, ZNF37A, HTN3, FCRL5, MIPOL1, TMC2, SPEF2, NXNL2, DELEC1, WTIP, RP11-749H20.3, ABHD12B, RP11-153I24.5,
BORCS8, SH2D3A, OPHN1, ANXA13, ZC3H12D, RP11-646I6.3, RBM28, KLF8, FGF13, ZNF780A, NPAP1, GPALPP1, RP11-153M7.3, ASTN2, SRD5A1, POU2AF1, GOLGA2P5, C4orf36, APOL4, RP11-484L7.2, PDZD9, REL, TIGD1, POTEC, BCAS4,
CATSPERG, ZNF788P, ALG11, LRRTM4, POC1B, SCG3, HLA-L, KCNV1, CCDC144A, RP11-308D16.2, ZNF527, GLIPR1L2, HTN1, ANKRD36BP2, ZNF675, DDHD1, AP002962.1, SEC14L6, CCDC169, REDIC1, EFHC1, FMO5, BLOC1S6, MACROD2, NCMAP,
MOBP, COL28A1, ZNF480, CHP2, ALPK1, SPIRE2, C8orf34, SIGLEC10, SCLY, TESPA1, GFI1B, TRAPPC3L, FTO, IQCF3, PRDM7, MEIOC, EFCAB6, TTC34, RP11-226E21.4, RP11-44F14.1, SCIN, CFAP54, CFAP97D1, TCEANC2, UTS2B,
C2orf92, ACSBG1, KLHL6, WDR93, ZNF674, GNRHR2, CD226, B3GAT1, MYO15A, RNF125, METTL21A, C15orf40, MARVELD3, NME7, MAB21L3, ZNF430, AP3B2, GFOD2, MORC4, ZNF665, CSPG4P12, TBC1D8B, TMEM45A, KCNMB1, TBC1D32

Transcription factor: CTCFL (CCCTC-binding factor like)
